# Kinome_2098

Organism: Homo sapiens
Source: DSigDB
Evidence: kinase inhibitor profiling, Roche panel

Targets (5):
- CSF1R (colony stimulating factor 1 receptor): Ki 3.16228 nM
- FLT1 (fms related receptor tyrosine kinase 1): Ki 0.398107 nM
- FLT3 (fms related receptor tyrosine kinase 3): Ki 1.58489 nM
- FLT4 (fms related receptor tyrosine kinase 4): Ki 7.94328 nM
- KDR (kinase insert domain receptor): Ki 10.0 nM
